BMS-777607
Homo sapiens, DGIdb

Targets (6):
- AXL (AXL receptor tyrosine kinase): inhibitor; GuideToPharmacology
- MERTK (MER proto-oncogene, tyrosine kinase): inhibitor; GuideToPharmacology
- MET (MET proto-oncogene, receptor tyrosine kinase): inhibitor; ChEMBL, GuideToPharmacology, MyCancerGenome, TALC, TTD
- MST1R (macrophage stimulating 1 receptor): inhibitor; GuideToPharmacology
- TYRO3 (TYRO3 protein tyrosine kinase): inhibitor; GuideToPharmacology
- YES1 (YES proto-oncogene 1, Src family tyrosine kinase): DTC
